hormone activity
Homo sapiens, Gene Ontology annotations

The action characteristic of a hormone, any substance formed in very small amounts in one specialized organ or group of cells and carried (sometimes in the bloodstream) to another organ or group of cells in the same organism, upon which it has a specific regulatory action. The term was originally applied to agents with a stimulatory physiological action in vertebrate animals (as opposed to a chalone, which has a depressant action). Usage is now extended to regulatory compounds in lower animals and plants, and to synthetic substances having comparable effects; all bind receptors and trigger some biological process.

Identifier: GO:0005179
Parent terms: is a receptor ligand activity
Child terms with annotated genes: gonadotropin hormone-releasing hormone activity (2); neuropeptide hormone activity (34); thyrotropin-releasing hormone activity (1); diuretic hormone activity (1); pituitary adenylate cyclase activating polypeptide activity (1); growth hormone-releasing hormone activity (2); follicle-stimulating hormone activity (2); corticotropin-releasing hormone activity (2); melanin-concentrating hormone activity (3); digestive hormone activity (1); growth hormone activity (1)
Aspect: molecular function
Evidence codes: IBA biological aspect of ancestor; IC inferred by curator; IDA direct assay; IEA electronic annotation; IMP mutant phenotype; ISS sequence or structural similarity; NAS non-traceable author statement; TAS traceable author statement

Genes annotated directly (72):
- ADIPOQ (adiponectin, C1Q and collagen domain containing): enables, IDA (part of negative regulation of macrophage derived foam cell differentiation) PMID:11222466; IDA (occurs in macrophage; part of positive regulation of cholesterol efflux; part of adiponectin-activated signaling pathway) PMID:18703020; ISS (part of adiponectin-activated signaling pathway; part of positive regulation of lipid catabolic process; has input ADIPOR1; directly positively regulates adipokinetic hormone receptor activity); IBA; 1 more
- ADM (adrenomedullin): enables, IDA (part of adrenomedullin receptor signaling pathway; directly positively regulates adrenomedullin receptor activity) PMID:32296767; IEA; IBA
- ADM2 (adrenomedullin 2): enables, IDA (part of adrenomedullin receptor signaling pathway; directly positively regulates adrenomedullin receptor activity) PMID:32296767; IBA
- AGT (angiotensinogen): enables, IC PMID:1378723; IDA (part of maintenance of blood vessel diameter homeostasis by renin-angiotensin; has input AGTR1) PMID:1567413; IDA (part of angiotensin-activated signaling pathway) PMID:1567413; ISS
- AMH (anti-Mullerian hormone): enables, TAS PMID:3754790
- ANGPTL8 (angiopoietin like 8): enables, IDA PMID:23150577; IBA
- APELA (apelin receptor early endogenous ligand): enables, IMP PMID:25639753; IMP PMID:28137936; IDA PMID:35817871; ISS
- APLN (apelin): enables, IDA (part of apelin receptor signaling pathway; occurs in extracellular region; has input APLNR; directly positively regulates apelin receptor activity; directly negatively regulates mechanoreceptor activity) PMID:22810587; IDA PMID:22810587; IMP PMID:28137936; IDA PMID:38428423; 1 more
- AVP (arginine vasopressin): enables, IDA (has input AVPR2) PMID:33664408; IDA (has input AVPR2) PMID:33742150
- BGLAP (bone gamma-carboxyglutamate protein): enables, ISS
- BMP10 (bone morphogenetic protein 10): enables, IDA (occurs in heart) PMID:17921333
- C1QTNF12 (C1q and TNF related 12): enables, ISS; IBA; IEA
- CALCA (calcitonin related polypeptide alpha): enables, IDA (part of calcitonin family receptor signaling pathway; has input CALCR) PMID:35324283; IDA (part of amylin receptor 2 signaling pathway; has input CALCR) PMID:35324283; IDA (part of calcitonin gene-related peptide receptor signaling pathway; has input CALCRL) PMID:33602864; IDA (part of amylin receptor 1 signaling pathway; has input CALCR) PMID:38603770; 1 more
- CALCB (calcitonin related polypeptide beta): enables, IDA (occurs in extracellular region) PMID:1318039; IEA
- CCK (cholecystokinin): enables, TAS PMID:10320330; IEA
- CCL25 (C-C motif chemokine ligand 25): enables, TAS PMID:9285413
- CCN3 (cellular communication network factor 3): enables, ISS; IEA
- CGA (glycoprotein hormones, alpha polypeptide): enables, IMP PMID:11207219; IEA
- CGB1 (chorionic gonadotropin subunit beta 1): enables, IMP PMID:19523396; IEA; IBA
- CGB2 (chorionic gonadotropin subunit beta 2): enables, IMP PMID:19523396; IEA; IBA
- CGB3 (chorionic gonadotropin subunit beta 3): enables, TAS PMID:6690982; IEA; IBA
- CGB7 (chorionic gonadotropin subunit beta 7): enables, TAS PMID:6690982; IEA; IBA
- CHGB (chromogranin B): enables, TAS PMID:3608978
- CHLSN (cholesin): enables, IDA (part of negative regulation of cholesterol biosynthetic process; occurs in extracellular region; has input GPR146; directly positively regulates G protein-coupled receptor activity) PMID:38503280
- CSHL1 (chorionic somatomammotropin hormone like 1): enables, NAS PMID:2744760; IEA; IBA
- EDN1 (endothelin 1): enables, IDA PMID:10770212; IDA PMID:2649896; IBA
- EDN2 (endothelin 2): enables, IDA PMID:2649896; IBA
- EDN3 (endothelin 3): enables, IDA PMID:10770212; IDA PMID:2649896; IBA
- ENHO (energy homeostasis associated): enables, IDA (directly positively regulates G protein-coupled receptor activity) PMID:19041763; IEA
- EPO (erythropoietin): enables, IDA (part of erythropoietin-mediated signaling pathway) PMID:9722506; IEA; IBA
- ERFE (erythroferrone): enables, ISS; IBA; IEA
- FBN1 (fibrillin 1): enables, IDA PMID:27087445; IDA (has input OR4M1) PMID:31230984; IBA; IEA
- FBN2 (fibrillin 2): enables, IDA PMID:32329225; IBA
- GAST (gastrin): enables, IDA (part of G protein-coupled receptor signaling pathway; has input CCKBR; directly positively regulates gastrin receptor activity) PMID:34556863; TAS PMID:7488110; IEA; IBA
- GCG (glucagon): enables, IDA (part of intracellular glucose homeostasis; part of regulation of insulin secretion; occurs in extracellular region) PMID:22037645; IDA (has input GCGR; directly positively regulates glucagon receptor activity) PMID:32193322; IEA; IBA
- GDF15 (growth differentiation factor 15): enables, IDA (part of glial cell-derived neurotrophic factor receptor signaling pathway; has input GFRAL) PMID:31535977; IDA PMID:38092039; IEA
- GH2 (growth hormone 2): enables, TAS PMID:8943276; IEA; IBA
- GIP (gastric inhibitory polypeptide): enables, TAS PMID:2890159; IEA
- GNRH1 (gonadotropin releasing hormone 1): enables, TAS PMID:2863757; IEA
- GNRH2 (gonadotropin releasing hormone 2): enables, TAS PMID:9419371; IEA
- GUCA2A (guanylate cyclase activator 2A): enables, NAS PMID:7947768
- HAMP (hepcidin antimicrobial peptide): enables, IDA PMID:15514116; IDA PMID:22682227; IDA PMID:29237594; IBA
- IAPP (islet amyloid polypeptide): enables, IEA; ISS
- IGF1 (insulin like growth factor 1): enables, IDA PMID:7188854; TAS PMID:9681507; IEA; IBA
- INHA (inhibin subunit alpha): enables, TAS PMID:12456957; TAS PMID:3035540
- INHBA (inhibin subunit beta A): enables, TAS PMID:12456957; IEA
- INHBB (inhibin subunit beta B): enables, TAS PMID:3122219
- INS (insulin): enables, NAS PMID:14986111; IMP PMID:381941; IC PMID:9667398; IEA; 1 more
- INSL3 (insulin like 3): enables, IDA (part of G protein-coupled serotonin receptor signaling pathway) PMID:22654853; IEA
- INSL6 (insulin like 6): enables, NAS PMID:10598589; IEA
- KNG1 (kininogen 1): enables, IDA (has input BDKRB2; directly positively regulates bradykinin receptor activity) PMID:1314587; IDA (has input BDKRB2; directly positively regulates bradykinin receptor activity) PMID:1329734
- LEP (leptin): enables, IDA (occurs in brain microvascular endothelial cell; part of leptin-mediated signaling pathway) PMID:27037668; IEA; ISS (part of energy homeostasis); IBA
- METRNL (meteorin like, glial cell differentiation regulator): enables, ISS; IBA; IEA
- NMB (neuromedin B): enables, TAS PMID:2458345
- NPPB (natriuretic peptide B): enables, NAS PMID:7601467; IEA; IBA
- NPPC (natriuretic peptide C): enables, IDA (occurs in extracellular region; directly positively regulates guanylate cyclase activity) PMID:1660465; IEA; IBA
- OSTN (osteocrin): enables, IDA (occurs in extracellular region; directly negatively regulates receptor decoy activity) PMID:27830782
- POMC (proopiomelanocortin): enables, IDA PMID:8392067; IMP PMID:9620771; IEA; ISS; 1 more
- PPY (pancreatic polypeptide): enables, TAS PMID:2997153; IEA
- PRLH (prolactin releasing hormone): enables, TAS PMID:9607765; IEA
- PTH (parathyroid hormone): enables, TAS PMID:10499494; IMP PMID:11604398; IDA (has input PTH1R; part of adenylate cyclase-activating G protein-coupled receptor signaling pathway) PMID:35932760; IEA; 1 more
- PTHLH (parathyroid hormone like hormone): enables, IDA PMID:19674967; TAS PMID:2708388; IDA (has input PTH1R; part of adenylate cyclase-activating G protein-coupled receptor signaling pathway) PMID:35932760; IEA; 1 more
- PYY (peptide YY): enables, TAS PMID:10698177; IEA
- REG3A (regenerating family member 3 alpha): enables, IDA (part of response to wounding; part of positive regulation of keratinocyte proliferation; occurs in keratinocyte; occurs in extracellular region; has input EXTL3) PMID:22727489; IDA (part of response to wounding; part of negative regulation of keratinocyte differentiation; occurs in keratinocyte; occurs in extracellular region; has input EXTL3) PMID:22727489; IDA (part of negative regulation of inflammatory response to wounding; occurs in keratinocyte; occurs in extracellular region; has input EXTL3; directly positively regulates protein-hormone receptor activity) PMID:27830702; ISS (part of negative regulation of inflammatory response; occurs in epithelial cell of lung; occurs in extracellular region; has input EXTL3; directly positively regulates protein-hormone receptor activity); 2 more
- RETN (resistin): enables, IDA PMID:11201732; IEA; IBA
- RLN1 (relaxin 1): enables, TAS PMID:6298628; IEA
- SCT (secretin): enables, NAS PMID:11060443; IEA; ISS
- SST (somatostatin): enables, TAS PMID:9886848; IEA
- TOR2A (torsin family 2 member A): enables, IDA PMID:12910263
- TSHB (thyroid stimulating hormone subunit beta): enables, TAS PMID:2792087; IEA; IBA
- UTS2 (urotensin 2): enables, TAS PMID:10499587
- VIP (vasoactive intestinal peptide): enables, IDA PMID:9603988; IEA

Genes annotated directly: enables, IBA (9):
- A0A2R8Y747
- ADM5 (adrenomedullin 5 (putative))
- C1QTNF9 (C1q and TNF related 9)
- C1QTNF9B (C1q and TNF related 9B)
- FBN3 (fibrillin 3)
- METRN (meteorin, glial cell differentiation regulator)
- REG1A (regenerating family member 1 alpha)
- REG1B (regenerating family member 1 beta)
- REG3G (regenerating family member 3 gamma)

Genes annotated directly: enables, IEA; IBA (10):
- CSH1 (chorionic somatomammotropin hormone 1)
- CSH2 (chorionic somatomammotropin hormone 2)
- FSHB (follicle stimulating hormone subunit beta)
- GH1 (growth hormone 1)
- GPHB5 (glycoprotein hormone subunit beta 5)
- INS-IGF2 (INS-IGF2 readthrough)
- LHB (luteinizing hormone subunit beta)
- NPPA (natriuretic peptide A)
- PRL (prolactin)
- RETNLB (resistin like beta)

Genes annotated directly: enables, IEA (24):
- ADCYAP1 (adenylate cyclase activating polypeptide 1)
- CORT (cortistatin)
- CRH (corticotropin releasing hormone)
- GAL (galanin and GMAP prepropeptide)
- GALP (galanin like peptide)
- GHRH (growth hormone releasing hormone)
- GHRL (ghrelin and obestatin prepropeptide)
- GPHA2 (glycoprotein hormone subunit alpha 2)
- IGF2 (insulin like growth factor 2)
- INHBC (inhibin subunit beta C)
- INHBE (inhibin subunit beta E)
- INSL4 (insulin like 4)
- INSL5 (insulin like 5)
- MLN (motilin)
- NPY (neuropeptide Y)
- PYY3 (peptide YY 3 (pseudogene))
- RLN2 (relaxin 2)
- RLN3 (relaxin 3)
- STC1 (stanniocalcin 1)
- STC2 (stanniocalcin 2)
- THPO (thrombopoietin)
- UCN (urocortin)
- UCN2 (urocortin 2)
- UCN3 (urocortin 3)

Complexes and other annotated entities (6):
- Chorionic gonadotropin hormone complex: enables, NAS PMID:7922031
- Insulin complex: enables, IDA PMID:381941
- Thyroid-stimulating hormone complex: enables, NAS PMID:29935915
- Thyrostimulin thyroid-stimulating hormone complex: enables, IDA PMID:12045258
- Luteinizing hormone complex: enables, NAS PMID:25280580
- AMH-AMHR2 reproduction development complex: enables, NAS PMID:34155118

Further genes annotated to more specific terms (19):
AGRP, ASIP, CARTPT, ECRG4, GRP, HCRT, NPFF, NTS, OXT, PENK, PMCH, PMCHL1, PMCHL2, PNOC, QRFP, SPX, TAC1, TRH, VGF
